positive regulation of lymphocyte differentiation
Homo sapiens, Gene Ontology annotations

Any process that activates or increases the frequency, rate or extent of lymphocyte differentiation.

Identifier: GO:0045621
Synonyms: up regulation of lymphocyte differentiation; up-regulation of lymphocyte differentiation; upregulation of lymphocyte differentiation
Parent terms: is a regulation of lymphocyte differentiation; is a positive regulation of lymphocyte activation; is a positive regulation of leukocyte differentiation
Regulates: positively regulates lymphocyte differentiation
Child terms with annotated genes: positive regulation of natural killer cell differentiation (4); positive regulation of B cell differentiation (12); positive regulation of T cell differentiation (102)
Aspect: biological process
Evidence codes: IEA electronic annotation; ISS sequence or structural similarity

Genes annotated directly (5):
- XRCC6 (X-ray repair cross complementing 6): involved in, ISS
- PRKDC (protein kinase, DNA-activated, catalytic subunit): involved in, ISS; IEA
- SYK (spleen associated tyrosine kinase): involved in, IEA
- IL2 (interleukin 2): involved in, IEA
- NCKAP1L (NCK associated protein 1 like): involved in, ISS; IEA

Further genes annotated to more specific terms (109):
- ACTB (actin beta)
- ACTL6A (actin like 6A)
- ACTL6B (actin like 6B)
- ADAM8 (ADAM metallopeptidase domain 8)
- AMBRA1 (autophagy and beclin 1 regulator 1)
- ANXA1 (annexin A1)
- AP3B1 (adaptor related protein complex 3 subunit beta 1)
- ARID1A (AT-rich interaction domain 1A)
- ARID1B (AT-rich interaction domain 1B)
- ARID2 (AT-rich interaction domain 2)
- AXL (AXL receptor tyrosine kinase)
- BCL6 (BCL6 transcription repressor)
- BRD2 (bromodomain containing 2)
- BRD4 (bromodomain containing 4)
- BRD7 (bromodomain containing 7)
- BTK (Bruton tyrosine kinase)
- CBFB (core-binding factor subunit beta)
- CCL19 (C-C motif chemokine ligand 19)
- CD27 (CD27 molecule)
- CD46 (CD46 molecule)
- CD80 (CD80 molecule)
- CD86 (CD86 molecule)
- CR1 (complement C3b/C4b receptor 1 (Knops blood group))
- DDRGK1 (DDRGK domain containing 1)
- DUSP10 (dual specificity phosphatase 10)
- EP300 (EP300 lysine acetyltransferase)
- FOXO3 (forkhead box O3)
- FOXP3 (forkhead box P3)
- GAS6 (growth arrest specific 6)
- GATA3 (GATA binding protein 3)
- GLI2 (GLI family zinc finger 2)
- GLI3 (GLI family zinc finger 3)
- GPR65 (G protein-coupled receptor 65)
- HLA-DRA (major histocompatibility complex, class II, DR alpha)
- HLA-DRB1 (major histocompatibility complex, class II, DR beta 1)
- HLA-G (major histocompatibility complex, class I, G)
- IHH (Indian hedgehog signaling molecule)
- IL10 (interleukin 10)
- IL12B (interleukin 12B)
- IL12RB1 (interleukin 12 receptor subunit beta 1)
- IL18 (interleukin 18)
- IL23A (interleukin 23 subunit alpha)
- IL23R (interleukin 23 receptor)
- IL2RA (interleukin 2 receptor subunit alpha)
- IL2RG (interleukin 2 receptor subunit gamma)
- IL36B (interleukin 36 beta)
- IL4 (interleukin 4)
- IL4I1 (interleukin 4 induced 1)
- IL7 (interleukin 7)
- IL7R (interleukin 7 receptor)
- INPP5D (inositol polyphosphate-5-phosphatase D)
- KAT5 (lysine acetyltransferase 5)
- KLHL25 (kelch like family member 25)
- LEF1 (lymphoid enhancer binding factor 1)
- LILRB2 (leukocyte immunoglobulin like receptor B2)
- LILRB4 (leukocyte immunoglobulin like receptor B4)
- MALT1 (MALT1 paracaspase)
- MDK (midkine)
- MIR21 (microRNA 21)
- MMP14 (matrix metallopeptidase 14)
- NFKBID (NFKB inhibitor delta)
- NFKBIZ (NFKB inhibitor zeta)
- NKAP (NFKB activating protein)
- NLRP3 (NLR family pyrin domain containing 3)
- OPA1 (OPA1 mitochondrial dynamin like GTPase)
- PBRM1 (polybromo 1)
- PCID2 (PCI domain containing 2)
- PCK1 (phosphoenolpyruvate carboxykinase 1)
- PHF10 (PHD finger protein 10)
- PIK3R6 (phosphoinositide-3-kinase regulatory subunit 6)
- PNP (purine nucleoside phosphorylase)
- PRKCZ (protein kinase C zeta)
- RAG1 (recombination activating 1)
- RARA (retinoic acid receptor alpha)
- RASGRP1 (RAS guanyl releasing protein 1)
- RHOA (ras homolog family member A)
- RHOH (ras homolog family member H)
- RUNX1 (RUNX family transcription factor 1)
- RUNX3 (RUNX family transcription factor 3)
- SART1 (spliceosome associated factor 1, recruiter of U4/U6.U5 tri-snRNP)
- SHH (sonic hedgehog signaling molecule)
- SMARCA2 (SWI/SNF related BAF chromatin remodeling complex subunit ATPase 2)
- SMARCA4 (SWI/SNF related BAF chromatin remodeling complex subunit ATPase 4)
- SMARCB1 (SWI/SNF related BAF chromatin remodeling complex subunit B1)
- SMARCC1 (SWI/SNF related BAF chromatin remodeling complex subunit C1)
- SMARCC2 (SWI/SNF related BAF chromatin remodeling complex subunit C2)
- SMARCD1 (SWI/SNF related BAF chromatin remodeling complex subunit D1)
- SMARCD2 (SWI/SNF related BAF chromatin remodeling complex subunit D2)
- SMARCD3 (SWI/SNF related BAF chromatin remodeling complex subunit D3)
- SMARCE1 (SWI/SNF related BAF chromatin remodeling complex subunit E1)
- SOCS1 (suppressor of cytokine signaling 1)
- SOCS5 (suppressor of cytokine signaling 5)
- SOX12 (SRY-box transcription factor 12)
- SOX13 (SRY-box transcription factor 13)
- SOX4 (SRY-box transcription factor 4)
- SPI1 (Spi-1 proto-oncogene)
- TESPA1 (thymocyte expressed, positive selection associated 1)
- TGFB1 (transforming growth factor beta 1)
- TGFBR2 (transforming growth factor beta receptor 2)
- TNFSF4 (TNF superfamily member 4)
- TNFSF9 (TNF superfamily member 9)
- VNN1 (vanin 1)
- VSIR (V-set immunoregulatory receptor)
- XBP1 (X-box binding protein 1)
- ZAP70 (zeta chain of T cell receptor associated protein kinase 70)
- ZBTB1 (zinc finger and BTB domain containing 1)
- ZBTB16 (zinc finger and BTB domain containing 16)
- ZBTB7B (zinc finger and BTB domain containing 7B)
- ZMIZ1 (zinc finger MIZ-type containing 1)
